# THYN1 (thymocyte nuclear protein 1)

Organism: Homo sapiens
Source: ChEA3, GTEx co-expression library
Content: the 300 genes whose expression follows the factor's most closely across GTEx samples

Co-expressed genes (300):
ARL3, ZNF582-DT, EID2B, TCEAL2, ZNF667-AS1, ZSCAN18, TCEA2, TSPYL3, ZNF428, BEX4, ZC3H12B, BEX3, DTX3, KHDC1, USP11, PIN1, TMEM240, MAP6, PNMA1, GPRASP2, SERGEF, CLIP3, CCDC106, NRSN2, TERF2IP,
NAT14, GDI1, GPRASP3, KLHL22, ABHD14A, COA5, ZIM2-AS1, BEX2, SERP2, ZNF540, REEP2, GNB5, MORN4, ZBED11, SLC45A1, CAMTA1, ABI2, GPRASP1, TMEM25, BRD3OS, PNMA8A, CCDC92, FAM228B, GNAZ, PRRT1,
CDIP1, SPRYD3, APBB1, ICA1L, FAXC, MAGEH1, ADGRB3, BMERB1, CRMP1, SKP1, VAMP2, RIPPLY2, TCEAL5, FRS3, CHST10, MAGEE1, ZDHHC5, AMZ2P1, STMN3, GDAP1L1, MAPK10, B4GAT1, ZNF800, NYAP1, RNFT2,
CALM2, MOAP1, TAGLN3, MPP2, BTBD8, CPT1C, DLG4, FRRS1L, RREB1, IFT46, TCEAL6, DYNLRB1, DPP6, PELI3, PREPL, ARHGEF9, NT5C3B, PIANP, TSPYL4, CNRIP1, FDX2, MEGF8, GNAO1, BEX1, ATP6V0E2,
HABP4, GABBR1, CBX7, KCNIP4, PSIP1, GDAP1, DYNC1I1, JPH4, ACTL6B, ABHD8, CELF4, ZNF835, SLC22A17, FBXL2, NAP1L2, BEX5, GABRB3, TTBK1, TCEAL7, BRSK1, WDR17, SV2A, PJA1, FAM241B, CLINT1,
LYRM9, TMEM59L, BACH1, CHIC1, YTHDF2, MLF2, CKB, DNAL1, CEP15, EHMT2, TM2D3, PDZD4, ATP9A, FAM171A2, CDS2, RNF215, DNAJC27-AS1, PRKACB, CBX6, BBS1, RGS7, CSRNP3, SNAP25-AS1, MYT1L, NDUFB8,
FAIM2, GNG3, MICU3, SCAMP5, LRRC4B, AMIGO1, CTXN2, FBLL1, WDR26, NBEA, CCDC184, TUBG2, DCLK2, FZD3, MOCS2, GRIA2, FXYD6, RAB3A, CA11, PRRT3, SEMA4F, LRP3, NOL4, EID1, CALM1,
KIF3C, ATP6V1E1, RUNDC3A, FAM168A, RALYL, DENND6B, FAM169A, SYT11, SALL2, KRT222, METTL26, BEND5, LGI1, RTL8C, CELF5, ANK2, KIF3A, OCIAD1, ELF1, PPP2R2B, SVOP, PRNP, ROGDI, FBXO44, HDGFL3,
CEND1, ATCAY, SNPH, JAKMIP2, MAP1LC3A, FAM66C, DOCK3, RIMS4, TSPOAP1, GLRB, THRA, SLC25A14, OTUD6B-AS1, ATP6V0E2-AS1, GET1, CALM3, SYT3, ASTN1, SRP14, RAB39B, LRRTM3, B4GALNT4, NDRG3, ZNF285, NGRN,
MATR3, NAP1L3, BRINP1, HMGCLL1, ZNF781, ATAT1, BAIAP2-DT, TVP23A, DYNLL2, ATP6V1H, SOBP, PABPC1L2A, DPF1, RTL5, CDK5R2, TMEM9, KIF1A, NALCN, CYFIP2, KCNQ2, C1orf216, MAPK8IP2, CHRNB2, AP3B2, LYSMD2,
MRFAP1, PPP1R3F, LRRTM2, NLGN2, NEXMIF, RTN1, MAP9, SCN2B, SYP, TTC7B, SULT4A1, SEPTIN3, SCN3A, LINC01122, G3BP1, PURG, PSD, POU6F1, IGIP, NIM1K, SORCS3, INA, OSER1-DT, IFT27, FSD1,
ZCCHC18, ASPNAT, NUDCD3, KNDC1, SGSM1, APBA1, NALF1, ARF6, TMEM35A, MAPRE3, NDFIP1, MRFAP1L1, MAP7D2, MAP1A, LINC01284, CADM2, PNMA6A, KLC1, CACNA1B, DCTN1, MAGI2, CPNE6, KIFAP3, SMIM8, RAB6B
